Organism: Homo sapiens
Source: DisGeNET, all sources
Class: Disease or Syndrome

Score 0.1 to 0.3 (6):
- ABCC6 (ATP binding cassette subfamily C member 6)
- COL11A1 (collagen type XI alpha 1 chain)
- DDR2 (discoidin domain receptor tyrosine kinase 2)
- PTCH1 (patched 1)
- PTCH2 (patched 2)
- SUFU (SUFU negative regulator of hedgehog signaling)

Disease: Calcification of falx cerebri
UMLS: C1397139
